Relations of Homo sapiens MED13 in MSigDB transcription factor motif sets, through Pathway Commons

MED13 has its expression controlled by CEBPA; CRX; ESRRA; GTF3A; HNF1A; HNF4A; IL10; IRF1; IRF2; IRF8; ITGAL; LEF1; MAZ; MEF2A; MEIS1; MYB; NF1; NFE2L1; NR3C1; PDX1; PITX2; PTF1A; REL; REPIN1; SRF.
MED13 has its expression controlled by STAT1; STAT2; TAL1; TCF12; TCF3; TCF4; TFAP2A; TFAP2C; TGIF1.